Organism: Homo sapiens
Source: Enrichr library Epigenomics Roadmap HM ChIP-seq
Set type: genes marked by a histone modification in a cell type, from ChIP-seq
Resource: http://www.roadmapepigenomics.org/

Genes (940):
A4GALT, ABCA13, ABCG2, ABCG4, ABHD12B, ACADL, ACCSL, ACHE, ACOT12, ACSS3, ACTC1, ADAM12, ADAM30, ADAMTS12, ADAMTS14, ADAMTS15, ADAMTS2, ADAMTS3, ADAMTS7, ADAMTS9, ADCY4, ADCY8, ADM2, ADORA2B, ADRA1A,
ADRA1D, AEBP1, AGTR1, AK4, AK4P3, AKAP12, ALOX15, ALOX5, AMPD3, ANKK1, ANKRD45, ANO3, ANO4, ANTXR1, ANXA3, APBB1, APOE, AQP3, ARHGAP20, ARL10, ARMCX4, ARNT2, ART5, ARVCF, ASB14,
ASTN2, ASXL3, ATOH1, ATOH7, ATP1B2, ATP4A, ATRNL1, B3GALNT1, B3GNT5, BAMBI, BARHL1, BARHL2, BARX2, BASP1, BDKRB1, BEGAIN, BEND6, BHLHE41, BLVRA, BMI1, BMP3, BMP8A, BMP8B, BNC2, BNIP3,
BPIFA1, BPIFB6, BTN1A1, C1QL1, C1QL3, C2CD4C, CA12, CAMK2A, CAMSAP3, CAP2, CBLN4, CCDC136, CCDC169, CCDC169-SOHLH2, CCDC27, CCDC3, CCDC60, CCDC74A, CCDC74B, CCDC78, CCL2, CCR2, CCR7, CD209, CD300E,
CD300LB, CD33, CD34, CD3E, CD3G, CD8A, CDC14B, CDC14C, CDH11, CDH2, CDH6, CDH7, CDHR1, CDO1, CDR2L, CDS1, CFTR, CGA, CGREF1, CHN2, CHRD, CHRNE, CHRNG, CHST10, CHST5,
CHST6, CHST8, CHST9, CIITA, CLDN18, CLDN3, CLDN7, CLDN9, CLGN, CLIP4, CLSTN3, CLVS2, CMKLR1, CNFN, CNKSR2, CNN1, CNTNAP5, COCH, COL18A1, COL19A1, COL25A1, COL4A1, COL4A2, COL4A3, COL4A4,
COL6A5, COL8A1, COL9A3, COLEC12, COMMD3-BMI1, CPE, CPLX2, CPLX3, CPNE4, CPNE5, CPNE6, CPNE7, CPT1C, CREG2, CRLF1, CRMP1, CRNN, CRYAB, CRYBB2, CSDC2, CSF3R, CST6, CTNNA3, CTPS2, CTTNBP2,
CXCL1, CXCL14, CXCL2, CXCL3, CYBRD1, CYFIP2, CYP11A1, CYP1B1, CYP2J2, CYP4F3, CYP7B1, CYTL1, DACT2, DBN1, DCHS1, DCLK1, DCLK2, DDIT4L, DEFB125, DEGS2, DKK1, DKK2, DLG5, DLX4, DMRTA1,
DNAH11, DNAI2, DNASE1L2, DOCK11, DOCK3, DOCK8, DOK6, DPEP1, DPF3, DPYSL3, DRGX, DSC3, DSEL, DSG2, DSP, DTNA, DUSP26, DYRK3, DYSF, DZIP1L, EDA2R, EDARADD, EDIL3, EDN1, EDNRA,
EFEMP1, EFNA5, EGFL7, EGFR, EHD2, EIF5A2, ELMO1, ELMOD1, ELOVL4, ELOVL7, EMID1, EMILIN2, EML2, ENC1, ENHO, ENO2, ENO4, ENPEP, ENTPD3, EPB41L3, EPHA5, EPHA7, EPHX3, ERN2, ESRRG,
ESYT3, ETNK2, EVC2, EXOC3L2, EYA1, F2R, F2RL1, F3, FAIM2, FAM110B, FAM110C, FAM131C, FAM135B, FAM149A, FAM162B, FAM167A, FAM181B, FARP1, FBLIM1, FBLN1, FBN1, FBXL16, FBXL7, FBXO27, FBXO41,
FCER2, FCRL6, FERMT2, FETUB, FEZF1, FFAR2, FGD3, FGF10, FGF14, FGF2, FGFBP1, FIGN, FLG2, FMN2, FMNL1, FOLH1, FOLH1B, FOSL1, FOXR2, FREM2, FREM3, FRMD3, FRMD4B, FRY, FRZB,
FSTL5, FYN, FZD4, G6PD, GAB3, GABBR2, GABRA4, GAD1, GALNT13, GALNTL6, GALR1, GAMT, GCKR, GDF11, GDI1, GEM, GFPT2, GFRA3, GHR, GIMAP5, GIPC2, GJB1, GJB6, GJC1, GLB1L3,
GLS2, GLT1D1, GMNC, GNA14, GNB4, GNG11, GOLT1A, GPR153, GPR158, GPR174, GPR20, GPR37, GPR62, GPRC5A, GPRC5C, GPX8, GRHL1, GRHL2, GRIA3, GRIA4, GRID2, GRIK1, GRIK2, GRIN1, GRIN2D,
GRIN3A, GRIN3B, GRM3, GRM7, GSG1L, GUCY1A2, GULP1, HAGHL, HAP1, HAPLN3, HAS3, HCAR1, HCN1, HCRTR2, HDAC8, HDAC9, HES2, HEYL, HFM1, HHATL, HIC1, HLA-DQA1, HLA-DQA2, HMGA2, HMX1,
HNF1B, HORMAD2, HOXA2, HOXD9, HR, HRH2, HS3ST2, HS3ST3B1, HSPB2, HTR1A, HTR3A, HTRA1, HUWE1, HVCN1, ICA1, ICAM5, ID3, IFITM5, IFNE, IGDCC3, IGF2BP3, IGLL1, IGLL5, IGSF9, IL10RA,
IL11, IL17F, IL1RAPL1, IL21R, IL22RA2, INPP4B, IRX5, ISM2, ITGA1, ITGA6, ITGA9, ITIH2, ITIH5, ITK, ITPR1, KCNA4, KCND2, KCNG1, KCNG3, KCNH1, KCNH4, KCNH7, KCNIP4, KCNJ12, KCNJ18,
KCNJ2, KCNJ8, KCNK9, KCNMA1, KCNN3, KCNQ5, KCNT2, KCNV1, KCTD8, KHDRBS2, KHDRBS3, KIAA1549, KIF7, KIRREL2, KLC3, KLF4, KLF5, KLHL30, KLHL35, KLK1, KLK10, KREMEN2, KRT33A, KRT75, KRTAP10-1,
KRTAP10-10, KRTAP10-11, KRTAP10-12, KRTAP10-2, KRTAP10-3, KRTAP10-4, KRTAP10-5, KRTAP10-6, KRTAP10-8, KRTAP10-9, KRTAP2-1, KRTAP2-2, KRTAP2-3, KRTAP2-4, KRTAP4-11, KRTAP5-10, KRTAP5-2, KRTAP5-7, KRTAP9-2, KRTAP9-3, KRTAP9-4, KRTAP9-6, KRTAP9-7, KRTAP9-8, KRTAP9-9,
KY, LAD1, LAMA4, LAMB1, LAMC1, LAMP5, LAPTM5, LCN8, LEMD1, LGI1, LGI3, LHCGR, LHX5, LHX9, LIF, LILRA1, LILRA2, LILRA3, LILRA4, LILRA5, LILRA6, LILRB1, LILRB2, LILRB5, LIN7A,
LIX1L, LMOD1, LMTK1, LOX, LOXL2, LRIT2, LRP1B, LRRC10B, LRRC15, LRRC25, LRRC38, LRRC3B, LRRC8C, LRRK2, LUZP2, MAG, MAGEB1, MAGEB2, MAGEB4, MAGI2, MAP2, MARCO, MATK, MATN2, MCAM,
MDGA2, MEGF10, MEOX2, MERTK, MESP1, MFAP2, MIAT, MIR100HG, MIR124-1, MIR190B, MIR193B, MIR196A1, MIR218-2, MIR299, MIR374B, MIR374C, MIR380, MIR411, MIR421, MIXL1, MKX, MMP16, MMP24, MOCOS, MORF4L2,
MPZL2, MRC2, MRGPRE, MS4A7, MSC, MSRB3, MT1X, MT2A, MTNR1B, MYCN, MYH11, MYLK, MYO10, MYO3A, MYO7B, NALCN, NAP1L3, NAV1, NCS1, NEBL, NEGR1, NETO2, NEUROD6, NFE2, NFE2L3,
NFIL3, NID2, NKAIN1, NLGN2, NLGN4X, NLGN4Y, NMNAT2, NMU, NMUR1, NOL3, NOL4, NOS1AP, NOVA1, NPAS3, NPBWR1, NPNT, NPPB, NPR3, NPW, NPY2R, NRCAM, NRG3, NRXN1, NTF4, NTN4,
NUDT10, NUDT11, NXPH1, NXPH3, OAF, OCA2, OLFML2A, OPCML, OPRD1, OR1D2, OR1D4, OR1D5, OR1N2, OR2B11, OR3A1, OR4F15, OR51D1, OR7A2P, OR8B8, OSBPL6, OTOP1, OTOP3, OTX2, OVGP1, OXR1,
P2RY6, PACSIN1, PALM3, PAPOLB, PAPPA, PAQR5, PARM1, PATE1, PAX9, PCDH17, PCDH9, PCDHAC2, PCDHGA11, PCDHGA4, PCDHGB8P, PCDHGC4, PCP4L1, PDLIM4, PDZRN4, PELO, PENK, PERP, PEX5L, PF4, PF4V1,
PGR, PHF6, PHGDH, PHOSPHO1, PHYHIPL, PIK3CD, PIM2, PLA2G2D, PLA2G4D, PLAU, PLCE1, PLD5, PLEKHA7, PLEKHG1, PLEKHG2, PLEKHO1, PLIN5, PLXND1, PM20D1, PNPLA3, PODN, PODXL, POLR2F, PON1, POU3F1,
PPFIA2, PPM1N, PPP1R42, PRDM12, PRDM5, PRKAA2, PRKD1, PRLH, PROK1, PROKR1, PRPS1, PRR15, PRRX1, PRRX2, PRSS33, PTGER1, PTGFR, PTGS1, PTGS2, PTH2R, PTPN21, PTPN3, PTPRG, PTPRK, PVALB,
PXDC1, QRFPR, RAB11FIP3, RAB3C, RADIL, RAMP1, RASGEF1C, RASL10A, RASL12, RASSF5, RASSF8, RBM41, RBMS1, RBMS3, RBP1, RDH8, REEP2, REM1, RFX6, RGL3, RGS4, RGS7, RGS8, RHBDF1, RHOBTB1,
RIIAD1, RIMS1, RND3, RNF180, RNF39, RORB, RPRML, RSPH4A, RTBDN, RTN4RL2, RUNX1T1, RXRG, RYR2, S100A8, S1PR3, S1PR5, SAA4, SACS, SALL4, SAMD14, SCGB1C1, SCGB1C2, SCIN, SCN1B, SCN8A,
SCN9A, SCNN1B, SCRN1, SCUBE2, SDR16C5, SEMA3F, SEMA6D, SERTAD4, SESTD1, SFMBT2, SFRP2, SFTPD, SH3BGRL2, SH3BP4, SH3GL2, SH3GL3, SHC2, SHE, SIGLEC6, SIM1, SKOR1, SLAIN1, SLC12A5, SLC12A8, SLC16A10,
SLC24A3, SLC26A8, SLC2A14, SLC2A2, SLC2A3, SLC2A6, SLC34A2, SLC34A3, SLC35F1, SLC35F3, SLC38A3, SLC4A10, SLC4A4, SLC5A7, SLC6A20, SLC6A3, SLC6A4, SLC6A6, SLC7A2, SLCO5A1, SLFN11, SLFN13, SLIT1, SLIT2, SLIT3,
SLN, SMOC2, SMOX, SMPDL3B, SNAI3, SNCA, SNCAIP, SNX12, SNX22, SOHLH2, SORCS1, SORCS2, SORCS3, SOSTDC1, SOWAHC, SOX13, SOX2, SP7, SP8, SPARC, SPINK2, SPOCK3, SPRY4, SPTBN4, SRD5A2,
SSTR5, ST3GAL5, ST8SIA4, ST8SIA5, ST8SIA6, STAC, STK32A, STMN3, STOX2, STX11, SULF1, SV2C, SVEP1, SYCP2L, SYDE1, SYN1, SYNDIG1, SYNDIG1L, TAAR5, TAS2R40, TBC1D8B, TBKBP1, TBX20, TBXA2R, TCEA3,
TCERG1L, TCF24, TEAD3, TEKT2, TF, TFAP2E, TGFA, TGFB2, THBS1, THBS2, THRB, THSD7A, TIMP4, TLL2, TMEM125, TMEM132D, TMEM145, TMEM158, TMEM196, TMEM200B, TMEM235, TMEM63C, TNFAIP2, TNFRSF13C, TNFRSF8,
TNK1, TNNI3, TPBG, TPD52L3, TPM3, TRIB2, TRIM72, TRNP1, TRPA1, TRPC1, TRPC4, TRPV4, TSC22D3, TSHZ2, TSIX, TSPAN11, TSPAN33, TSPAN5, TTC34, TTC39A, TTLL10, TTLL6, TTLL7, TTYH1, TUBA8,
TUBB4A, TYRO3, UBQLN2, UCN, UCN3, UCP1, UGT1A6, UGT8, UNC13A, UNC5D, UST, UTF1, UXT, VASH1, VSX1, WDR86, WFDC11, WFDC2, WIF1, WIPF3, WNT2, WNT3A, WTIP, WWC2, XK,
XKR4, XKR5, YBX2, YES1, ZBTB8A, ZDHHC11, ZDHHC11B, ZFPM2, ZNF365, ZNF462, ZNF711, ZNF804A, ZNF853, ZNF880, ZYG11A

Set: H3K27me3 Rectal Mucosa
